Organism: Xenopus tropicalis
Source: Gene Ontology annotations
Aspect: biological process
Evidence codes: ISS sequence or structural similarity

Genes annotated directly (1):
- slc49a4 (solute carrier family 49 member 4): acts upstream of or within, ISS

GO term: pyridoxine transport
The directed movement of pyridoxine into, out of or within a cell, or between cells, by means of some agent such as a transporter or pore. Pyridoxine, 2-methyl-3-hydroxy-4,5-bis(hydroxymethyl)pyridine, is one of the vitamin B6 compounds. Pyridoxal, pyridoxamine and pyridoxine are collectively known as vitamin B6, and are efficiently converted to the biologically active form of vitamin B6, pyridoxal phosphate.
Identifier: GO:0031923
Parent terms: is a organic hydroxy compound transport; is a vitamin B6 transport
